# regulation of dna-templated transcription, elongation

Organism: Homo sapiens
Source: Harmonizome dataset GO Biological Process Annotations 2015
Set type: biological process

Any process that modulates the frequency, rate or extent of transcription elongation, the extension of an RNA molecule after transcription initiation and promoter clearance by the addition of ribonucleotides catalyzed by a DNA-dependent RNA polymerase. (Gene Ontology, GO_0032784)

Genes (43):
ALYREF AXIN1 BRD4 CCAR2 CDC73 CTR9 DAB2 DDX39B EAPP ELL ELL3 ELOA2 ELOC ERCC6 EZH2 GTF2F1 HMGN1 HTATSF1 LDB1 LEO1 MAP2K1 NELFA NELFE PAF1 RECQL5
RNF168 RNF8 RTF1 SHH SKIC8 SUPT16H SUPT4H1 SUPT5H SUPT6H TCEA1 TCEA2 TCEA3 TCEANC THOC1 THOC5 TSFM ZMYND11 ZNF326

Link: http://amigo.geneontology.org/amigo/term/GO:0032784
